Basophil
Homo sapiens, Enrichr library Jensen TISSUES

Set type: genes or proteins expressed in a tissue or cell type
Resource: http://tissues.jensenlab.org/

Genes (13):
RNASE3, PTGDR2, MCHR2, FCER1A, PRG3, GCG, CCL26, CCL24, IL5RA, GNRHR, SIGLEC8, KISS1R, ENPP3
